VM fascicle
Drosophila melanogaster, Alliance of Genome Resources curated wild-type expression

Ventralmost medial longitudinal fascicle of the larval ventral nerve cord (Landgraf et al., 2003).

Identifier: FBbt:00005910
Synonyms: M2 fascicle; ventral medial tract; ventromedial fascicle; VM tract; VMT
Parent terms: is a medial longitudinal fascicle

Genes expressed here (1):
- bon (bonus): (third instar larval stage, in situ reporter)
